Organism: Schizosaccharomyces pombe
Source: Gene Ontology annotations
Aspect: cellular component
Evidence codes: IBA biological aspect of ancestor; IEA electronic annotation; ISO sequence orthology

Genes annotated directly (3):
- gta3 (protein Gta3): part of, ISO
- gta1: part of, IEA; IBA
- gta2: part of, IBA; IEA

GO term: glutamyl-tRNA(Gln) amidotransferase complex
A protein complex that possesses glutamyl-tRNA(Gln) amidotransferase activity, and therefore creates Gln-tRNA by amidating Glu-tRNA; usually composed of 3 subunits: A, B, and C. Note that the C subunit may not be required in all organisms.
Identifier: GO:0030956
Parent terms: is a intracellular protein-containing complex; is a catalytic complex
